Organism: Homo sapiens
Source: Harmonizome dataset GO Biological Process Annotations 2015
Set type: biological process

Genes (135):
- ABCB1 (ATP binding cassette subfamily B member 1)
- ACTR1A (actin related protein 1A)
- AJUBA (ajuba LIM protein)
- AKAP9 (A-kinase anchoring protein 9)
- ALMS1 (ALMS1 centrosome and basal body associated protein)
- ARPP19 (cAMP regulated phosphoprotein 19)
- AURKA (aurora kinase A)
- BORA (BORA aurora kinase A activator)
- BRSK2 (BR serine/threonine kinase 2)
- BTRC (beta-transducin repeat containing E3 ubiquitin protein ligase)
- CCNA1 (cyclin A1)
- CCNA2 (cyclin A2)
- CCNB1 (cyclin B1)
- CCNB2 (cyclin B2)
- CCNH (cyclin H)
- CCNY (cyclin Y)
- CCP110 (centriolar coiled-coil protein 110)
- CDC25A (cell division cycle 25A)
- CDC25B (cell division cycle 25B)
- CDC25C (cell division cycle 25C)
- CDK1 (cyclin dependent kinase 1)
- CDK14 (cyclin dependent kinase 14)
- CDK2 (cyclin dependent kinase 2)
- CDK5RAP2 (CDK5 regulatory subunit associated protein 2)
- CDK7 (cyclin dependent kinase 7)
- CDKN1A (cyclin dependent kinase inhibitor 1A)
- CDKN2B (cyclin dependent kinase inhibitor 2B)
- CENPF (centromere protein F)
- CEP131 (centrosomal protein 131)
- CEP135 (centrosomal protein 135)
- CEP152 (centrosomal protein 152)
- CEP164 (centrosomal protein 164)
- CEP250 (centrosomal protein 250)
- CEP290 (centrosomal protein 290)
- CEP41 (centrosomal protein 41)
- CEP43 (centrosomal protein 43)
- CEP57 (centrosomal protein 57)
- CEP63 (centrosomal protein 63)
- CEP70 (centrosomal protein 70)
- CEP72 (centrosomal protein 72)
- CEP76 (centrosomal protein 76)
- CEP78 (centrosomal protein 78)
- CETN2 (centrin 2)
- CHEK1 (checkpoint kinase 1)
- CHEK2 (checkpoint kinase 2)
- CIT (citron rho-interacting serine/threonine kinase)
- CKAP5 (cytoskeleton associated protein 5)
- CLASP1 (cytoplasmic linker associated protein 1)
- CNTRL (centriolin)
- CPAP (centrosome assembly and centriole elongation protein)
- CSNK1D (casein kinase 1 delta)
- CUL1 (cullin 1)
- DCTN1 (dynactin subunit 1)
- DCTN2 (dynactin subunit 2)
- DCTN3 (dynactin subunit 3)
- DNM2 (dynamin 2)
- DYNC1H1 (dynein cytoplasmic 1 heavy chain 1)
- DYNC1I2 (dynein cytoplasmic 1 intermediate chain 2)
- DYNLL1 (dynein light chain LC8-type 1)
- ENSA (endosulfine alpha)
- EP300 (EP300 lysine acetyltransferase)
- FBXL15 (F-box and leucine rich repeat protein 15)
- FBXL7 (F-box and leucine rich repeat protein 7)
- FBXW11 (F-box and WD repeat domain containing 11)
- FOXM1 (forkhead box M1)
- HAUS2 (HAUS augmin like complex subunit 2)
- HSP90AA1 (heat shock protein 90 alpha family class A member 1)
- KAT14 (lysine acetyltransferase 14)
- KDM8 (lysine demethylase 8 (putative))
- KHDRBS1 (KH RNA binding domain containing, signal transduction associated 1)
- LATS1 (large tumor suppressor kinase 1)
- LIN37 (lin-37 DREAM MuvB core complex component)
- LIN52 (lin-52 DREAM MuvB core complex component)
- LIN54 (lin-54 DREAM MuvB core complex component)
- LIN9 (lin-9 DREAM MuvB core complex component)
- MAPRE1 (microtubule associated protein RP/EB family member 1)
- MASTL (microtubule associated serine/threonine kinase like)
- MELK (maternal embryonic leucine zipper kinase)
- MNAT1 (MNAT1 component of CDK activating kinase)
- MYBL2 (MYB proto-oncogene like 2)
- NDE1 (nudE neurodevelopment protein 1)
- NEDD1 (NEDD1 gamma-tubulin ring complex targeting factor)
- NEK2 (NIMA related kinase 2)
- NES (nestin)
- NINL (ninein like)
- NUMA1 (nuclear mitotic apparatus protein 1)
- ODF2 (outer dense fiber of sperm tails 2)
- OFD1 (OFD1 centriole and centriolar satellite protein)
- OPTN (optineurin)
- PAFAH1B1 (platelet activating factor acetylhydrolase 1b regulatory subunit 1)
- PCM1 (pericentriolar material 1)
- PCNT (pericentrin)
- PKMYT1 (protein kinase, membrane associated tyrosine/threonine 1)
- PLCB1 (phospholipase C beta 1)
- PLK1 (polo like kinase 1)
- PLK3 (polo like kinase 3)
- PLK4 (polo like kinase 4)
- PPM1D (protein phosphatase, Mg2+/Mn2+ dependent 1D)
- PPP1CB (protein phosphatase 1 catalytic subunit beta)
- PPP1R12A (protein phosphatase 1 regulatory subunit 12A)
- PPP1R12B (protein phosphatase 1 regulatory subunit 12B)
- PPP2R1A (protein phosphatase 2 scaffold subunit Aalpha)
- PPP2R2A (protein phosphatase 2 regulatory subunit Balpha)
- PRKACA (protein kinase cAMP-activated catalytic subunit alpha)
- PRKAR2B (protein kinase cAMP-dependent type II regulatory subunit beta)
- RAB8A (RAB8A, member RAS oncogene family)
- RBBP4 (RB binding protein 4, chromatin remodeling factor)
- RPS27A (ribosomal protein S27a)
- SDCCAG8 (SHH signaling and ciliogenesis regulator SDCCAG8)
- SFI1 (SFI1 centrin binding protein)
- SKP1 (S-phase kinase associated protein 1)
- SKP2 (S-phase kinase associated protein 2)
- SSNA1 (SS nuclear autoantigen 1)
- TAF2 (TATA-box binding protein associated factor 2)
- TPD52L1 (TPD52 like 1)
- TUBA1A (tubulin alpha 1a)
- TUBA4A (tubulin alpha 4a)
- TUBB (tubulin beta class I)
- TUBB4A (tubulin beta 4A class IVa)
- TUBB4B (tubulin beta 4B class IVb)
- TUBG1 (tubulin gamma 1)
- TUBG2 (tubulin gamma 2)
- TUBGCP2 (tubulin gamma complex component 2)
- TUBGCP3 (tubulin gamma complex component 3)
- TUBGCP4 (tubulin gamma complex component 4)
- TUBGCP5 (tubulin gamma complex component 5)
- TUBGCP6 (tubulin gamma complex component 6)
- UBA52 (ubiquitin A-52 residue ribosomal protein fusion product 1)
- UBB (ubiquitin B)
- UBC (ubiquitin C)
- USH1C (USH1 protein network component harmonin)
- WEE1 (WEE1 G2 checkpoint kinase)
- WNT10B (Wnt family member 10B)
- YWHAE (tyrosine 3-monooxygenase/tryptophan 5-monooxygenase activation protein epsilon)
- YWHAG (tyrosine 3-monooxygenase/tryptophan 5-monooxygenase activation protein gamma)

Gene set: cell cycle g2/m phase transition
The cell cycle process by which a cell in G2 phase commits to M phase. (Gene Ontology, GO_0044839)
Link: http://amigo.geneontology.org/amigo/term/GO:0044839
